PMC8675870-Table 2.XLS-S2 1 Aging OL4 UP 27-Supplementary Table 2 1 List Of 27 Genes Are Consistently Up-Regulated At Least 4 Aging Gene Lists
Homo sapiens, Enrichr library Rummagene signatures

Study: PMC8675870
Set type: gene sets mined from supplementary tables of open-access papers
Resource: https://rummagene.com/

Labelled up (28):
MS4A6A, PHKG1, MT2A, MS4A4A, MS4A4E, MS4A6E, C4A, QDPR, C4B, GFAP, MT1X, EDA2R, CLEC5A, PALM3, RHBDL3, GMPR, NUPR1, FOXJ1, AQP1, ITGB4, HSD11B1, AEBP1, MAOB, PBRM1, ROS1,
C4B_2, SORBS3, PHYHD1
